GO term: ribosomal S6-glutamic acid ligase activity
Species: Escherichia coli K-12
Database: Gene Ontology annotations
Description: Catalysis of the posttranslational transfer of one or more glutamic acid residues to the C-terminus of ribosomal protein S6.
Identifier: GO:0018169
Parent terms: is a protein-glutamic acid ligase activity
Aspect: molecular function
Evidence codes: IBA biological aspect of ancestor; IDA direct assay; IEA electronic annotation

Genes annotated directly (1):
- rimK (ribosomal protein S6 modification protein): enables, IDA PMID:21278279; IBA; IEA
